Organism: Mus musculus
Source: miEAA, Cellular miRNAome Highly expressed mature

microRNAs (9):
mmu-let-7c-5p, mmu-let-7f-5p, mmu-let-7g-5p, mmu-miR-142a-5p, mmu-miR-150-5p, mmu-miR-16-5p, mmu-miR-181a-5p, mmu-miR-26a-5p, mmu-miR-92a-3p

microRNA set: Highly expressed in CD19 lymphocyte
